Disease: multiple mitochondrial dysfunctions syndrome 3
Species: Xenopus tropicalis
Database: Alliance of Genome Resources disease annotations
Description: A multiple mitochondrial dysfunctions syndrome that is characterized by loss of previously acquired developmental milestones in the first months or years of life, and has material basis in autosomal recessive inheritance of homozygous mutation in the iron-sulfur cluster assembly factor IBA57 gene on chromosome 1q42.
Identifier: DOID:0080135
Synonyms: IBA57 deficiency; MMDS3
Parent terms: is a autosomal recessive disease; is a multiple mitochondrial dysfunctions syndrome
Evidence codes: IEA electronic annotation

Associated genes (1):
- iba57 (IBA57, iron-sulfur cluster assembly): implicated via orthology, IEA based on IBA57 (Hsa)
